Organism: Homo sapiens
Source: Harmonizome dataset GAD Gene-Disease Associations
Set type: disease
Association: gene-disease associations curated from genetic association studies
Measurement: genetic association by data aggregation from genome-wide association and other genetic association studies

Genes (19):
- MBL2 (mannose binding lectin 2)
- TNF (tumor necrosis factor)
- IL10 (interleukin 10)
- HLA-B (major histocompatibility complex, class I, B)
- IL6 (interleukin 6)
- ICAM1 (intercellular adhesion molecule 1)
- IL1B (interleukin 1 beta)
- VDR (vitamin D receptor)
- SELL (selectin L)
- SLC11A1 (solute carrier family 11 member 1)
- IFNG (interferon gamma)
- IL1RN (interleukin 1 receptor antagonist)
- TGFB1 (transforming growth factor beta 1)
- IL4 (interleukin 4)
- HLA-DRB1 (major histocompatibility complex, class II, DR beta 1)
- SELE (selectin E)
- IL1R1 (interleukin 1 receptor type 1)
- TLR4 (toll like receptor 4)
- TLR2 (toll like receptor 2)

Gene list: q fever
A primary bacterial infectious disease that is a zoonotic infectious disease affecting multiple organs, has_material_basis_in Coxiella burnetii, which is transmitted_by inhalation of air contaminated by barnyard dust containing dried placental material, birth fluids, or excreta of infected herd animals, transmitted_by ingestion of contaminated milk, transmitted_by tick bites and transmitted_by contact with infected person. The infection has_symptom fever, has_symptom headache, has_symptom cough, has_symptom pleuritic chest pain, has_symptom myalgia and has_symptom arthralgia. (Human Disease Ontology, DOID_11100)
